Organism: Homo sapiens
Source: Harmonizome dataset GO Molecular Function Annotations 2025
Set type: molecular function
Association: gene-molecular function associations from curated gene annotations
Measurement: association by literature curation

Genes (120):
- SERPINA1 (serpin family A member 1)
- LCN1 (lipocalin 1)
- SPINT1 (serine peptidase inhibitor, Kunitz type 1)
- TIMP1 (TIMP metallopeptidase inhibitor 1)
- CST3 (cystatin C)
- SORL1 (sortilin related receptor 1)
- SERPINA2 (serpin family A member 2 (gene/pseudogene))
- SERPINB9 (serpin family B member 9)
- CST4 (cystatin S)
- AMBP (alpha-1-microglobulin/bikunin precursor)
- SERPINA12 (serpin family A member 12)
- RECK (reversion inducing cysteine rich protein with kazal motifs)
- CST1 (cystatin SN)
- SERPINB6 (serpin family B member 6)
- BIRC6 (baculoviral IAP repeat containing 6)
- WFDC5 (WAP four-disulfide core domain 5)
- SPOCK1 (SPARC (osteonectin), cwcv and kazal like domains proteoglycan 1)
- SERPINB10 (serpin family B member 10)
- BIN1 (bridging integrator 1)
- APP (amyloid beta precursor protein)
- SERPINA3 (serpin family A member 3)
- SERPINA10 (serpin family A member 10)
- LXN (latexin)
- WFDC9 (WAP four-disulfide core domain 9)
- SERPINA7 (serpin family A member 7)
- SERPINA6 (serpin family A member 6)
- WFDC12 (WAP four-disulfide core domain 12)
- SLC48A1 (solute carrier family 48 member 1)
- SMR3B (submaxillary gland androgen regulated protein 3B)
- CARD16 (caspase recruitment domain family member 16)
- BST2 (bone marrow stromal cell antigen 2)
- SERPINB12 (serpin family B member 12)
- USP14 (ubiquitin specific peptidase 14)
- NLRP7 (NLR family pyrin domain containing 7)
- FETUB (fetuin B)
- UCHL5 (ubiquitin C-terminal hydrolase L5)
- PZP (PZP alpha-2-macroglobulin like)
- TFPI2 (tissue factor pathway inhibitor 2)
- SPOCK3 (SPARC (osteonectin), cwcv and kazal like domains proteoglycan 3)
- ITIH4 (inter-alpha-trypsin inhibitor heavy chain 4)
- SERPING1 (serpin family G member 1)
- SMR3A (submaxillary gland androgen regulated protein 3A)
- PROS1 (protein S)
- COL4A3 (collagen type IV alpha 3 chain)
- CST7 (cystatin F)
- ITIH3 (inter-alpha-trypsin inhibitor heavy chain 3)
- FURIN (furin, paired basic amino acid cleaving enzyme)
- SLPI (secretory leukocyte peptidase inhibitor)
- SNCA (synuclein alpha)
- SPINT2 (serine peptidase inhibitor, Kunitz type 2)
- SPINK1 (serine peptidase inhibitor Kazal type 1)
- XIAP (X-linked inhibitor of apoptosis)
- SPINK2 (serine peptidase inhibitor Kazal type 2)
- GAPDH (glyceraldehyde-3-phosphate dehydrogenase)
- PI3 (peptidase inhibitor 3)
- APLP2 (amyloid beta precursor like protein 2)
- GBP2 (guanylate binding protein 2)
- SERPINB13 (serpin family B member 13)
- WFDC11 (WAP four-disulfide core domain 11)
- OPRPN (opiorphin prepropeptide)
- WFDC2 (WAP four-disulfide core domain 2)
- SERPINE3 (serpin family E member 3)
- AGXT (alanine--glyoxylate aminotransferase)
- SERPINF1 (serpin family F member 1)
- SGPP2 (sphingosine-1-phosphate phosphatase 2)
- WFDC13 (WAP four-disulfide core domain 13)
- CST2 (cystatin SA)
- TFPI (tissue factor pathway inhibitor)
- LTF (lactotransferrin)
- AHSG (alpha 2-HS glycoprotein)
- SERPINA5 (serpin family A member 5)
- SERPINB4 (serpin family B member 4)
- BIRC7 (baculoviral IAP repeat containing 7)
- PRNP (prion protein (Kanno blood group))
- PTTG1 (PTTG1 regulator of sister chromatid separation, securin)
- SERPIND1 (serpin family D member 1)
- TIMP3 (TIMP metallopeptidase inhibitor 3)
- GBP5 (guanylate binding protein 5)
- LPA (lipoprotein(a))
- KNG1 (kininogen 1)
- SERPINC1 (serpin family C member 1)
- SPINK9 (serine peptidase inhibitor Kazal type 9)
- WFDC10B (WAP four-disulfide core domain 10B)
- SERPINE2 (serpin family E member 2)
- WFDC3 (WAP four-disulfide core domain 3)
- NGF (nerve growth factor)
- PSMF1 (proteasome inhibitor subunit 1)
- SERPINB1 (serpin family B member 1)
- THBS1 (thrombospondin 1)
- TIMP4 (TIMP metallopeptidase inhibitor 4)
- SERPINB5 (serpin family B member 5)
- SERPINH1 (serpin family H member 1)
- WFDC10A (WAP four-disulfide core domain 10A)
- CSTA (cystatin A)
- A2M (alpha-2-macroglobulin)
- SERPINI1 (serpin family I member 1)
- SERPINI2 (serpin family I member 2)
- SERPINB11 (serpin family B member 11)
- COPS2 (COP9 signalosome subunit 2)
- SERPINF2 (serpin family F member 2)
- RENBP (renin binding protein)
- SERPINA4 (serpin family A member 4)
- CSTB (cystatin B)
- ERC2 (ELKS/RAB6-interacting/CAST family member 2)
- SPINK5 (serine peptidase inhibitor Kazal type 5)
- SERPINB8 (serpin family B member 8)
- RARRES1 (retinoic acid receptor responder 1)
- MANSC4 (MANSC domain containing 4)
- SERPINB3 (serpin family B member 3)
- CST5 (cystatin D)
- ITIH2 (inter-alpha-trypsin inhibitor heavy chain 2)
- SERPINA9 (serpin family A member 9)
- PCSK1N (proprotein convertase subtilisin/kexin type 1 inhibitor)
- SERPINB2 (serpin family B member 2)
- SERPINE1 (serpin family E member 1)
- ANXA2 (annexin A2)
- CRB2 (crumbs cell polarity complex component 2)
- TIMP2 (TIMP metallopeptidase inhibitor 2)
- SERPINB7 (serpin family B member 7)
- SPOCK2 (SPARC (osteonectin), cwcv and kazal like domains proteoglycan 2)

Gene set: endopeptidase inhibitor activity
Stops, prevents or reduces the activity of an endopeptidase, any enzyme that hydrolyzes nonterminal peptide bonds in polypeptides. (Gene Ontology, GO_0004866)
Link: http://amigo.geneontology.org/amigo/term/GO:0004866
